Organism: Mus musculus
Source: Mouse Genome Informatics, Mammalian Phenotype annotations of single-gene genotypes

Genes whose perturbation gives this phenotype (5):
- Kcp (kielin/chordin-like protein): Kcp<tm1Gdr>/Kcp<tm1Gdr> PMID:15793581
- Lasp1 (LIM and SH3 protein 1): Lasp1<Tg(Col1a1-lacZ)1Ngma>/Lasp1<Tg(Col1a1-lacZ)1Ngma> PMID:19378260
- Rarg (retinoic acid receptor, gamma): Rarg<tm1Ipc>/Rarg<tm1Ipc> PMID:8388780
- Tgif1 (TGFB-induced factor homeobox 1): Tgif1<tm1Dwot>/Tgif1<tm1Dwot> PMID:16428452; Tgif1<tm1Dwot>/Tgif1<+> PMID:16428452
- Vdr (vitamin D (1,25-dihydroxyvitamin D3) receptor): Vdr<tm1Rge>/Vdr<tm1Rge> PMID:12089348

Phenotype: abnormal response to vitamins
altered ability or inability to respond to or metabolize a group of organic substances that are required in trace amounts for the normal metabolic homeostasis of the body
Identifier: MP:0003639
Synonyms: abnormal metabolism of vitamins
Parent terms: is a abnormal response/metabolism to endogenous compounds; is a abnormal vitamin homeostasis
